Organism: Mus musculus
Source: Alliance of Genome Resources curated wild-type expression
Aspect: anatomical structure

Genes expressed here (1):
- Nefm (neurofilament, medium polypeptide): (TS20, immunohistochemistry) PMID:11180954; (TS21, immunohistochemistry) PMID:11180954

Structure: superficial peroneal nerve
Identifier: EMAPA:38009
Parent terms: is a common peroneal nerve
